Organism: Homo sapiens
Source: MSigDB 2026.2.Hs, GO molecular function

Members (170):
HIRA, TSPYL5, TSPY8, BRDT, USP16, RBBP4, TSPYL1, BRD4, SRCAP, CTCFL, H1-9P, SAMD11, ZNHIT1, L3MBTL2, SUPT6H, EZH2, CHAF1B, HJURP, ATAD2B, YEATS4, VPS72, FH, STAT1, PHF14, TSPY9,
CHD5, ASF1A, CHD1, RNF168, SPTY2D1, WRAP53, TSPYL6, DNAJC2, MBTD1, SART3, PRMT6, RNF20, PHC2, RBBP5, PHC1, STPG4, PIH1D1, SAP30L, NOC2L, NASP, TBL1XR1, ATAD2, DEK, IPO7, KDM5B,
SETSIP, SET, DAXX, USP3, NCAPD3, TSPY10, SBNO1, NAP1L2, TBL1X, BRD3, NPM1, CHD8, TSPY4, NBN, HINFP, MYSM1, TONSL, YEATS2, WDTC1, PKN1, PHF6, GRWD1, L3MBTL4, HAT1, L3MBTL1,
AASS, NPM2, H2BC1, PRKCB, PARP9, MLLT3, HDAC4, ANP32B, NAP1L3, VRK1, PTMA, PRMT7, CHD2, BAZ2A, UIMC1, USP49, KMT5C, ZNF689, NAP1L4, SCML2, RESF1, MCM2, CHD3, CHD6, DTX3L,
SMARCC1, IPO9, USP51, ASF1B, ANP32A, TSPYL4, NAP1L1, PHC3, RAG1, APBB1, RBBP7, SCMH1, JAK2, ZZZ3, CHD7, SMARCA5, PTMS, SFMBT2, NCAPD2, MCM3AP, MLLT6, TSPY2, ANP32E, RNF8, DNAJC9,
SMARCC2, MLLT10, HDAC2, BAZ1B, NPM3, RCC1, PWWP2A, SPHK2, SAMD7, CHD4, AIRE, AGER, SMARCA4, SFMBT1, SMARCA2, TNKS, BRD2, SCML4, SNCA, RSF1, SCML1, TSPY3, APLF, COPRS, KDM5A,
UHRF2, SIRT1, TSPYL2, BCAS3, HPF1, L3MBTL3, CTSL, SSRP1, SBNO2, H2AX, KDM1B, EZH1, INO80, BRD7, TSPY1, ANP32CP, ATRX, GLYR1, ZZEF1, UHRF1

Gene list: GOMF_HISTONE_BINDING
histone binding
Exact source: GO:0042393
